abnormal frontal bone morphology
Mus musculus (genes given as human orthologs), Harmonizome dataset MPO Gene-Phenotype Associations

any structural anomaly of the bone forming the forehead and roof of the eye orbit (Mammalian Phenotype Ontology, MP_0000107)

Link: http://www.informatics.jax.org/searches/Phat.cgi?id=MP:0000107
Set type: phenotype
Association: gene-phenotype associations from phenotyping studies of knockout mice
Measurement: association by various assays depending on phenotype

Genes (60):
NXN, ANXA1, PHEX, MKS1, ZFAND5, FGFR2, FOXC1, PDGFRA, PEX2, EFNB1, MN1, SATB2, GTF2IRD1, BMP1, FGFR3, GLI2, LTBP3, TIPARP, HRAS, NOG, BMP4, ATF4, MSX1, SKI, SP3,
HECTD1, SGPL1, WDR19, DISP1, MSX2, ARID5B, SOS1, CREBBP, DLX6, TFAP2A, HSPG2, LRP6, CHUK, ANKRD11, SIX1, BNC2, CRKL, APAF1, SHH, ALX1, GJA1, BRAF, NELL1, WNT9A, ALKBH1,
HDAC8, GSC, DNMT3B, FBLN1, RPS6KA3, SCUBE1, TGFB2, TCOF1, DLX5, PTCH1
